Organism: Homo sapiens
Source: miEAA, miRTarBase mature

microRNAs (14):
hsa-miR-181a-2-3p, hsa-miR-26b-5p, hsa-miR-329-3p, hsa-miR-362-3p, hsa-miR-4286, hsa-miR-4768-5p, hsa-miR-5003-5p, hsa-miR-6817-3p, hsa-miR-6833-3p, hsa-miR-6845-3p, hsa-miR-6873-3p, hsa-miR-7110-3p, hsa-miR-8485, hsa-miR-942-5p

microRNA set: ATP1A3
